quinone binding
Pseudomonas aeruginosa PAO1, Gene Ontology annotations

Binding to a quinone, any member of a class of diketones derivable from aromatic compounds by conversion of two CH groups into CO groups with any necessary rearrangement of double bonds.

Identifier: GO:0048038
Parent terms: is a small molecule binding
Child terms with annotated genes: ubiquinone binding (2)
Aspect: molecular function
Evidence codes: IBA biological aspect of ancestor; IEA electronic annotation

Genes annotated directly (1):
- PA2918 (short-chain dehydrogenase): enables, IBA

Genes annotated directly: enables, IEA (4):
- gcd (glucose dehydrogenase)
- nuoB (NADH-quinone oxidoreductase subunit B)
- nuoD (NADH:-quinone oxidoreductase subunit C/D)
- pqqD (coenzyme PQQ synthesis protein D)

Further genes annotated to more specific terms (2):
nuoM PA4767
